Organism: Homo sapiens
Source: Gene Ontology annotations
Aspect: molecular function
Evidence codes: EXP inferred from experiment; IBA biological aspect of ancestor; IDA direct assay; IEA electronic annotation; TAS traceable author statement

Genes annotated directly (5):
- ENPP2 (ectonucleotide pyrophosphatase/phosphodiesterase 2): enables, EXP PMID:12176993; IEA
- PLD6 (phospholipase D family member 6): enables, IEA
- PLD1 (phospholipase D1): enables, IDA PMID:25936805; TAS PMID:8530346; EXP PMID:9582313; TAS; 2 more
- PLD2 (phospholipase D2): enables, TAS PMID:9582313; TAS; IEA; IBA
- GPLD1 (glycosylphosphatidylinositol specific phospholipase D1): enables, IDA (has input CD55) PMID:2760042

Shown not to apply (1):
- SACK1B (scaffolding CK1 anchoring protein B): enables, IDA PMID:22886302

Further genes annotated to more specific terms (1):
- NAPEPLD (N-acyl phosphatidylethanolamine phospholipase D)

GO term: D-type glycerophospholipase activity
A glycerophospholipase activity that cleaves the second phosphodiester bond between the phosphate and phospholipid, releasing a phosphatidic acid.
Identifier: GO:0004630
Synonyms: D-type phospholipase activity; phospholipase D activity
Parent terms: is a glycerophospholipase activity; is a phosphoric diester hydrolase activity
Child terms with annotated genes: GPI anchor phospholipase D activity (1); cardiolipin phospholipase D activity (1); N-acylphosphatidylethanolamine-specific phospholipase D activity (1)
